Gene list: ADP
Species: Homo sapiens
Database: Harmonizome dataset MW Enzyme Metabolite Associations
Description: A purine ribonucleoside 5'-diphosphate having adenine as the nucleobase. (Chemical Entities of Biological Interest Ontology, CHEBI_16761)
Link: https://www.kegg.jp/entry/C00008
Set type: metabolite
Association: protein-metabolite associations from low-throughput or high-throughput metabolomics studies
Measurement: association by data aggregation

Genes (134):
ACACA, ACACB, ACLY, ADK, AK1, AK2, AK4, AK5, CAD, CARNS1, CERK, CHKA, CHKB, CKM, CKMT1A, CKMT1B, CKMT2, CMPK1, CMPK2, COASY, CPS1, CTPS1, CTPS2, DCK, DGKA,
DGKB, DGKD, DGKE, DGKG, DGKH, DGKI, DGKK, DGKQ, DGKZ, DGUOK, DTYMK, ENTPD8, ETNK1, ETNK2, FCSK, FPGS, GALK1, GALK2, GART, GCK, GCLC, GCLM, GLUL, GLYCTK, GNE,
GSS, GUK1, HK1, HK2, HK3, IP6K1, IP6K2, IPMK, IPPK, ITPK1, ITPKA, ITPKB, ITPKC, KHK, KRT17, LIG1, MCCC1, MCCC2, MTHFD1, MTHFD1L, MTHFS, MVD, MVK, NADK, NAGK,
NAPRT, NME1, NME1-NME2, NME2, NME4, NME6, NMRK1, NTPCR, OPLAH, PAICS, PANK1, PANK2, PANK3, PCCA, PCCB, PDXK, PFAS, PFKL, PFKM, PFKP, PGK1, PI4K2A, PI4K2B, PI4KA, PI4KB,
PIK3C2A, PIK3C2B, PIK3C2G, PIK3C3, PIK3CA, PIK3CB, PIK3CD, PIK3CG, PIK3R1, PIK3R2, PIKFYVE, PIP4K2A, PIP4K2B, PIP5K1A, PIP5K1B, PIP5K1C, PKLR, PKM, PMVK, PPIP5K1, PPIP5K2, RBKS, RFK, RRM1, RRM2,
RRM2B, SPHK1, SPHK2, ST20-MTHFS, TK1, TKFC, UCK1, UCK2, UCKL1
